carboxylic acid metabolic process
Candida dubliniensis CD36, Gene Ontology annotations

The chemical reactions and pathways involving carboxylic acids, any organic acid containing one or more carboxyl (COOH) groups or anions (COO-).

Identifier: GO:0019752
Synonyms: carboxylic acid metabolism
Parent terms: is a oxoacid metabolic process
Child terms with annotated genes: sulfur amino acid metabolic process (13); arginine metabolic process (6); aromatic amino acid metabolic process (7); branched-chain amino acid metabolic process (5); monocarboxylic acid metabolic process (25); dicarboxylic acid metabolic process (16); carboxylic acid biosynthetic process (48); carboxylic acid catabolic process (14); uroporphyrinogen III metabolic process (1); tricarboxylic acid metabolic process (1); proteinogenic amino acid metabolic process (43); non-proteinogenic amino acid metabolic process (4)
Aspect: biological process
Evidence codes: IEA electronic annotation

Genes annotated directly: acts upstream of or within, IEA (12):
- CD36_10760 (putative glutamate decarboxylase)
- CD36_80590 (uncharacterized protein)
- CD36_83680 (sphinganine-1-phosphate aldolase)
- GAD1 (glutamate decarboxylase)
- ICL1 (isocitrate lyase 1)
- LEU4 (2-isopropylmalate synthase)
- LEU42 (Leu42p)
- LYS21 (homocitrate synthase)
- LYS22 (Lys22p)
- MDH1 (malate dehydrogenase)
- MDH1-1 (malate dehydrogenase)
- MDH1-3 (malate dehydrogenase)

Further genes annotated to more specific terms (82):
ACC1, ACP1, ACP12, ADE1, ADE12, ADE13, ARG3, ARG5,6, ARG8, ARO1, ARO3, ARO4, ARO7, BAT21, BAT22, CAR1, CAR2, CD36_02120, CD36_02770, CD36_05660, CD36_08000, CD36_10900, CD36_15360, CD36_18990, CD36_20740,
CD36_24470, CD36_34470, CD36_51480, CD36_54740, CD36_63080, CD36_73880, CDC19, CEM1, CPA1, DFR1, ECM42, ERG1, FAS1, FAS2, FUM12, GCV1, GCV2, GCV3, GDH3, GLK1, GLK4, GLN1, GLT1, GND1, GPM2,
HEM4, HOM6, IDP1, ILV2, ILV3, LAB5, LAT1, LYS1, LYS12, LYS2, LYS4, LYS9, MAE1, MET13, MET15, MET2, MET6, MIS11, OLE2, POX1, POX1-3, PPT2, PUT1, PXP2, PYC2,
SAM4, SHM1, SHM2, SNZ1, THR1, TPI1, UGA11
